microRNA set: GO0006812 cation transport
Species: Rattus norvegicus
Database: miEAA, miRWalk GO mature

microRNAs (2):
- rno-miR-1-3p
- rno-miR-92a-3p
